Organism: Escherichia coli K-12
Source: Gene Ontology annotations
Aspect: biological process
Evidence codes: IBA biological aspect of ancestor; IEA electronic annotation; IMP mutant phenotype

Genes annotated directly (2):
- chbF (monoacetylchitobiose-6-phosphate hydrolase): involved in, IMP PMID:33794535
- chbG (chitooligosaccharide monodeacetylase ChbG): involved in, IMP PMID:22797760; IBA; IEA

GO term: diacetylchitobiose catabolic process
The chemical reactions and pathways resulting in the breakdown of diacetylchitobiose into simpler products.
Identifier: GO:0052777
Synonyms: diacetylchitobiose catabolism
Parent terms: is a diacetylchitobiose metabolic process; is a carbohydrate derivative catabolic process
